microRNA set: SORBS1
Species: Homo sapiens
Database: miEAA, miRTarBase mature

microRNAs (1):
hsa-miR-320a-3p
